SP5 (Sp5 transcription factor) (part 4 of 4)
Homo sapiens, TFLink, small- and large-scale evidence

Targets, continued:
APOBEC3F, CYP19A1, CD5, SLC75A1, TREX2, PIK3CD, USP34, PLPPR2, EYA2, PPP1CA, EPS8, RAET1E, EID1, CASTOR3P, DLX3, VPS37C, KCNH8, SH3BP5L, MMP28, ZSCAN16, RBMX2, RAB36, STAMBPL1, MPST, FCGRT,
ACSM1, RPL35, CYP4F22, AEBP2, PIAS1, TSPOAP1, INCENP, TNK2, SCRT1, ZZZ3, INPP4A, GRHL1, LRP2, FZD1, PUS10, RNLS, ANKRD40, ECHDC1, BEST2, DERL2, MACROD2, ARHGAP10, FPGT, LARP4, GALR2,
NTHL1, MTHFD2, EGFR, ZSCAN26, SLC16A7, PPFIA1, ZNF425, TCEA3, MDFIC, ATP10B, L3MBTL4, CTSV, MXD1, AOAH, LIX1, EGFL7, C17orf75, TMPO, MAGED1, NSG1, CENPQ, HTATIP2, BARD1, STX11, IRF1,
CYP27B1, NELFE, PBK, TRIO, DSE, RASSF2, TMEM182, OGFOD2, ATP5MK, PMP22, ELF4, PPIP5K2, AAMP, FAAP100, GPR75, PHLDA3, HAND1, ENTPD4, ISL2, POLD2, RAB27B, SEC61A1, TRBJ2-6, MMP16, PALM3,
HIP1R, DMPK, PRSS3, SLC25A26, NHLRC2, CIMAP1C, C2CD5, S100A16, GAPT, RNF20, TMEM145, GRIN2A, GTF2E2, MBIP, ECM1, LRRC4, PPFIBP1, ATG13, CLPP, CLOCK, ZFP91, CNN3, SURF1, BHLHA15, ATL1,
TAX1BP3, LGR4, S100A9, HES1, MAP3K1, DHFR, ACBD7, WNT2B, DHX40, DPH7, AANAT, TEAD3, TGIF2, FSTL1, IL32, IGSF8, BEST3, UBE2G1, NAA60, ZBTB18, HAMP, ZYG11A, NKAIN4, TNFRSF11B, C11orf21,
MOSPD3, ZNF746, TRIM36, AASS, SNX7, GPR180, ANXA2, ZNF35, RASA4, MAN2A2, ZAR1, KLHL18, HDAC1, BRI3BP, VDAC1, ANKEF1, PRND, CBFB, TOR1AIP2, GLTPD2, PPM1H, OTUB2, GSDMA, CNIH3, MIGA1,
FAM53B, BTG3, PLPP2, EEIG2, GNB3, KRTCAP3, RER1, LYST, CD109, CLCN3, GLTP, HSPA1B, KRTCAP2, GGACT, ZNF8, SEL1L, PPP1R15A, ARID1B, IL5, GNL3, IL4I1, ZNF780A, EEF1D, TNFRSF8, SRP19,
SPINDOC, FLCN, RMND5A, HEXIM2, TRMT44, MAPK1, ZCWPW2, MAP4K3, SERGEF, NXT2, LIPC, SPR, GALNT2, C15orf40, HCN1, MTA3, CDKN1B, TRPV6, RFLNA, LDLRAD1, CFAP68, RAB40C, CHD3, MRPL38, SERPINB8,
MIB2, USP19, DESI1, TUSC3, RTTN, METTL22, GDF5, RPS10, ELK4, SCAF11, SRPX, CSTF1, APC2, TRIM34, HDDC3, FGD6, PLAAT4, BCL10, ACVR2B, BSCL2, TNS3, LRRC36, CSDE1, TEP1, TRMT1L,
PPARGC1A, ZBTB38, AXIN2, DNAAF19, NUDT7, CDC25B, FAM53C, MCM8, TOM1, ERLIN1, SETD9, HDHD3, ALKBH6, SRGAP3, NEURL1, INTS2, PABIR2, ARRDC2, CECR2, ASB2, SACK1E, ELP2, C1QL4, ZNF823, KCNAB2,
SLC16A8, PTPRH, ASB6, USP31, RANBP3, MDS2, PARP14, MASTL, TMED5, GRPEL1, RSPH1, AKR7A2, MAP2K2, ACTN2, DDX51, DHODH, CARNMT1, MAOA, EMG1, EPN3, STEAP1, SEMA3F, IGFBP2, EVC, DDX23,
ITGA1, CRLF3, CELF5, NIFK, RBL1, MAU2, RARRES2, NXN, PRSS27, H2AZ1, SPC24, RMI2, IPO11, SLC61A1, ATP6V0A2, CEP135, BZW2, MCTP2, RHOF, AS3MT, PPP4R3A, ABLIM3, TRMT2B, EFR3A, RESP18,
PCDHB4, VPS26A, RELL1, EFHD2, STARD6, ZFYVE19, NFKBIZ, ATP2A3, KLF3, UBOX5, GMPS, KLC3, RAD9A, DMWD, GABRD, CLCN5, QTMAN, NKAIN2, DDOST, MPG, CXCL16, ADPGK, UCP3, CUL7, ZNRF1,
BOP1, MTHFD1L, PADI1, ASTE1, WNK1, F12, SCUBE1, PDIA3, SPRYD3, SPATA18, E2F7, NANP, ZNF473, ENTPD3, NOLC1, POGZ, FBXO43, RPA1, CFAP210, COL11A2, CCDC184, RHNO1, RBP1, SNAP29, ACTR8,
TMEM121B, NISCH, SEC23IP, TTLL7, BAZ2B, BAMBI, CLCNKA, GABARAPL2, ROR1, TBL3, SLC7A9, GFM2, CEP295, PTDSS2, TRMT13, LIPT2, PPIE, RUSC1, SOX6, PIANP, PHPT1, BCAS4, ADO, DYNC2I1, NAPRT,
ODC1, EIF2B1, TUBB1, MTCP1, LMBRD2, ZNF875, WT1, MAPK8IP3, SPRTN, METTL16, ALDH18A1, CLP1, STMND1, LHFPL5, SLC35E4, FBXL13, AGXT, EEIG1, PURB, GJB4, CYFIP2, USP5, SLC30A9, PRSS12, GPX1,
TCP11L1, NR4A3, CAMK2G, MED30, STK26, C11orf96, SLFN5, ZNHIT3, CASP9, GLCE, PPAT, CLUH, ESR1, DDA1, SYT13, AOC3, CLLU1-AS1, TMEM50B, ZNF717, UNC80, COTL1, ODAD2, FBXO22, ZNF548, ZNF627,
MST1R, OARD1, EGR3, TAGLN, TICAM1, DYNC2LI1, TSPAN7, USP3, ALDH3A1, KIF22, CHDH, CREB3L4, MTA2, LAPTM4B, CDH23, GAA, TIMMDC1, GPRASP2, LRP11, ZNF493, SLC25A32, PIGS, RBPMS2, IL40, ATP6V0A1,
ZNF670-ZNF695, ST6GAL2, GPR39, APBB1, SNAPC1, EML1, UBE3D, RAB39A, CRACD, DCTN2, ITGA9, MFSD2B, ZNF789, ARSA, PRKAR2A, EIF2A, TBPL1, CDK2AP1, NLRP10, SLC12A6, HEY2, KCNA1, TBC1D23, NIPBL, SLIT1,
CALCOCO2, TREX1, YPEL5, NRIP1, FAM53A, SEC22B, ATAD2B, ADAM10, CDKL4, CITED4, ODAM, SLC52A1, PPP2R3A, WNT5A, TAFAZZIN, PHLDA1, VPS28, ZNF511, CARHSP1, USP53, TM4SF5, THUMPD2, ACSF3, TMEM220, CHMP5,
ENHO, MYL12B, PLEKHO2, UVRAG, DIS3L2, ZDHHC22, DUS2, CDCA4, CYB561D2, CHIT1, SYNJ1, PSMD9, LOC102724560, RXRB, PRUNE2, KAT6A, FBXO25, RASA3, FBXO45, CDC20, ABL1, POC1A, PHOSPHO1, GPR132, HBP1,
SRC, GRHL3, ZNF664, MAML2, SPRY4, ALDH1L2, AHCYL2, TMEM121, MGAT4B, PWP1, NIT1, PPM1J, POU6F2, AKAP13, LTAP1, THOC6, DOCK3, METTL9, FBH1, RXFP1, ADAMTS13, PSMD12, MASP1, MYMX, CHST1,
FZD3, NSMCE1, FAM120C, H2AC11, ATP5MG, TNFRSF18, RHOU, FAM8A1, LAMA4, CARS2, PDCD4, NUP85, CD46, NAA40, LRRC75B, F7, CREB1, ANAPC1, TRIM22, FEV, JADE3, TM4SF4, GALNT18, INTS4, ERCC5,
KLHL13, ZNF45, SPINT1, LPIN2, CLCNKB, TSNAX-DISC1, TIMM21, PYURF, KLK4, ADCY6, BLCAP, TSPAN2, SMYD5, SUPT20H, ZNF496, HGFAC, RBFA, OTUD7A, NF2, UPF3A, DSTYK, C10orf143, SACS, NBPF15, USB1,
PDLIM3, D2HGDH, GPALPP1, DNAI3, RTKN2, OTUD4, SMIM12, KIF27, CBLL1, DVL1, CCT6A, NUDT1, STN1, MPZL1, UNKL, SPIB, MINDY2, LRCH3, ZFYVE1, AP1M1, PRKCI, CREBRF, PCGF6, UBA1, MAST3,
CRIP1, TMEM106B, FASTKD5, AGA, PCDHGC4, G6PC2, NCOR1, SYNPO, KRT73, FAM149A, PDZK1, ANTXRL, SNX21, CCNE1, MEP1B, GNMT, MAP3K7, TMEM272, IPO8, NUTM1, HMGN1, LHFPL2, PTPN9, CLEC4G, POLDIP3,
ZHX1-C8orf76, JRK, CYP1A1, LRIG3, EHD1, KYAT1, PHLDB2, SURF4, FTL, P4HA2, FADS2, NOD1, CACNB1, NSMAF, CEP112, OLFML3, ATXN3, UBE2M, CMC1, OBSCN-AS1, ZNG1A, HDGF, CAMTA2, GUSB, ALPG,
XAB2, AHI1, SLC6A8, POLR2J, SAXO2, RAB3IP, ATP5PB, B4GAT1, PIPOX, CCKBR, SH2D7, SRGAP2B, TTC4, GMEB2, COG6, FBLN2, NUP88, WFDC12, DTD1, MOK, TMCC2, RPS6KB1, ASMTL, SERPINE2, POLR1G,
NUDT22, JADE1, SMNDC1, TXNDC11, PTPN5, MARCHF10, RALGAPA2, PTGER3, LRRC38, NDUFAF4, HSDL2, TMEM192, SRSF11, PUS7L, KLK10, SERPINA12, COPE, ACAN, ST3GAL1, PSMD1, TMPRSS2, ACBD5, SOWAHC, MANSC1, AURKB,
ADPRH, MED12L, MON2, KDM3A, GNG7, TUBB3, NR1D2, EFHC2, APELA, RAB1B, PTDSS1, PAFAH1B2, TMEM167A, LATS2, RPL15, RSPO3, NLE1, ENKUR, XRCC4, CFAP251, ILK, NUDCD3, GRIK4, FAM110A, MYO15B,
BAG2, RPE65, ADAMTS19, YARS1, TTC39C, RUSF1, FBLIM1, RFX1, AKAP1, NACAD, WARS2, ATF2, SLC43A1, TUBG1, NEO1, CIART, MRGPRX1, TEX10, PGM3, ATAD3B, PTPN12, LNX1, YKT6, EPS8L2, UNC5A,
ANKRD40CL, SENP8, AIMP1, EXOC6, DNMBP, LONRF3, TMEM186, EPC1, ZNF791, TEDC2, ABCC4, LUZP1, ANKS1B, NRF1, DHRS11, JSRP1, WNT3, TM9SF4, FDPS, MRPL45, SDHAF3, MAML1, ARHGAP33, CD164L2, SEMA6A,
RRP12, CCN2, HNF4A, EXT2, AK4, TCF3, TYW1B, ATP11B, PACRG, DRG1, PYGB, RGMA, ZSWIM9, LAMA2, ZNF468, SIGLEC7, USP43, ENO2, PSD, MRPL14, C12orf42, ATL2, PDIK1L, DEXI, GAS6,
OVGP1, NBL1, APOOL, GON7, CLK4, PDLIM7, TUBG2, RGL1, HAVCR1, C1GALT1, CACTIN, DEMA1, FAABTP, CMC2, CTU2, MRPL39, ARHGEF2, SDC4, NUP43, HECW1, PFN1, ASDURF, MEGF11, ATG2B, C12orf43,
COL26A1, R3HCC1L, THOC2, EMID1, GAR1, ZMAT3, DHRS13, DPYSL2, PLD5, PWP2, CADM2, CEP68, BCL9, RPL10A, SLC7A11, HNRNPK, ATP6V1C1, PDCD2L, TOGARAM2, ZDHHC5, BTBD1, TRNT1, FICD, CFAP91, MCPH1,
AOPEP, LUC7L2, FBXW5, SLC35A5, SRRM5, GRB7, PRR13, EXOSC9, JUN, DFFA, BATF3, PSMA3, ANKRD13B, EMP3, ZNF773, DNAAF11, RUSC2, L1CAM, BKGD, NR3C2, IER5, KCNK5, NUSAP1, PREX1, XRN1,
NHLRC4, MRPS7, CMTR1, RAMP2, SMG7, RBBP6, HSPG2, KLHL5, RAPH1, SH3BP4, KMT2A, NBEA, CLN6, ZIC4, VPS13D, ACTG2, MSX1, FGD2, PALS2, CDIPT, SLC67A2, KLHL24, SLC39A6, GALP, ZNF362,
ZNF26, SLC25A19, LRRC8C, TCAF1, IDH1, RPP25, ENGASE, SETDB2, VMO1, ATG5, METTL1, SH3RF2, ZNF426, ATF4, AQP11, CNIH2, TFEB, ZBTB21, EHD4, FAIM2, FKBP1B, PTCH1, ARHGEF11, PTGES3L, MAP2K7,
THAP3, MPND, FAM171A2, IMMP2L, LAMA1, ITGAE, TSN, ARRB1, NOL7, SREBF2, PIK3R4, KCNN4, CDK4, TSEN54, PSMB8, RGMB, PLK1, ICAM3, SDHAF4, LIMD2, ERG28, ATG7, SYCP2L, ATG16L2, TPK1,
ZNF417, ZFP36L2, ACTRT2, DUSP16, RTRAF, TMEM240, MRPL16, PRSS48, POLA1, CMSS1, ZNF274, PTRHD1, TRIM25, LMO2, ABRAXAS1, SRF, STIM1, PTPRO, CACNA2D3, SNCB, NXNL2, BLOC1S5-TXNDC5, IPCEF1, CWC15, SHANK3,
INSIG2, NFU1, RCN3, NANOGNB, ACOT7, ENO3, ZBED8, PGK1, PRKD1, DNASE1L3, LRCH1, VPS25, CDC42EP2, CYP4V2, CLN3, POLD1, GJA3, GPS2, TACC3, STPG4, RFC2, PANX2, KCNA5, NDUFC2-KCTD14, KCNH5,
HHIPL2, PRODH2, PRIMA1, PSAP, PLPP1, CLC, DNAJC18, ARHGAP5, POMT1, WSB2, TIFA, MADCAM1, PPME1, IGFLR1, TYK2, NOP10, TYSND1, TIMELESS, DLGAP4, SERPINA5, ZDHHC11B, ACOT13, F3, PLA2G2C, CCNC,
BCL6, STOX2, ANXA9, SLC33A2, SLC25A34, LIPT1, FSTL4, ADGRE5, PTRH1, HSCB, DGUOK, MYO5B, METTL24, RIT1, ANKIB1, HIGD1A, ADORA1, LDB3, AP2M1, FN3K, SBK1, TMBIM6, PTGES2, TMED2, GLRX3,
ZFP64, LDLRAD4, RNF222, IL21R, ZEB2, GYG1, PELI2, PPY, ZFP41, KY, SFT2D1, ZNF543, CCDC68, MRTO4, USP25, TOMM20, NAV1, CPLX1, DBP, TRPV4, NME7, ZNF678, NOCT, BYSL, ZFX,
SCEL, TNFRSF13C, NDRG4, SIM2, ILKAP, MMP15, EIF5A, CD58, CAB39, EXO1, UGDH, MGST2, RITA1, C16orf54, DRC4, TRAJ57, VANGL1, INTS1, ENAH, TRIM14, SLX4, EVI5, C17orf58, PLPPR1, NHSL1,
C8orf76, GNL2, MCRS1, PLEKHG3, ACBD3, CPVL, TMEM86B, TRUB1, KNOP1, HIVEP3, KCNH1, TRIQK, POMT2, ENTREP3, FN1, RAB43, IFT54, PLCB4, ZNF549, SYT12, FAM76B, TSEN34, FBXO9, AP5Z1, ULK3,
CDK16, ZNRD2, RCAN1, CYSTM1, ATP6V1G2-DDX39B, C9orf72, VCP, SHCBP1L, LRRC8B, DNAH7, ZNF638, SLC22A4, COL5A1, TRIM11, GNB1, SMARCE1, SMG6, AK1, CLK1, ATP6V1G2, NEBL, WDR76, PGM2L1, SLC48A1, RBM19,
CTNNBL1, B3GNT5, TACC2, EDC3, KCNIP3, NMU, RGS17, MRPL24, LRRC37A3, TMEM128, TNFSF9, MAP7, UTS2B, IFI27L1, RBM18, CEP250, LYRM7, ZNF852, C3orf18, PDGFRL, CASKIN1, APOBR, DIP2C-AS1, RAB5B, WDR33,
ENKD1, ACTA1, BPNT1, KCNQ5, SLC39A7, GALK1, GJB1, LSP1, CDC25C, TAF1, STYK1, ZNF593, ATL3, MSMO1, RNF13, SEPTIN7, MYBPC2, AP1S2, FJX1, DIP2A, TTC24, AGK, PDE6B, BTBD3, NMRK2,
RRAS, HTR3A, CHEK2, ULBP1, PPL, CDT1, STK24, CCDC117, RTN4RL1, ITGA11, HARS1, NEB, TICAM2, ACTL6B, NUFIP1, KIAA1217, RRN3, CMKLR1, COQ4, RPS3A, CIROZ, PSG5, SYN1, GALNS, ATP6V1D,
XKR6, UBE2E1, IGDCC4, TNFRSF19, ZDHHC7, TCEANC, ANKRD54, SYCN, PCDHB8, SLX4IP, CAMKK2, KRT15, ANKRD13C-DT, MTRFR, RAP2C, USP12, ABCD1, PTPRE, GCA, NAGA, SPTB, IFNLR1, AGO3, KCTD19, ZNF763,
PRSS23, LRRC45, CSTB, PLEKHG2, CHADL, CXCL6, TMEM127, KATNIP, DEPP1, FBXL19, PLXNC1, TPP2, AP3M1, SLC45A3, RABGAP1L, NR5A2, MSL3, PPID, MYPN, FARP1, TBC1D9, GOLPH3L, CBY1, CALM2, WIPI1,
SELENOH, PPIG, FOXQ1, DCAF12, ABHD2, PPFIA3, DUSP1, NOS3, MYCBP2, ZNF567, A1BG, AGAP3, CTR9, HEY1, SAYSD1, DDX54, FIS1, PTCHD1, VWA2, KLHL27, LOXHD1, HSPBP1, DNLZ, ZNF358, PRPH,
TFAP2C, RPS6KA1, GTF2E1, SUB1, CCDC88B, DPYSL5, ADSS2, CABLES2, SPMAP2L, DST, IGLV2-14, HAUS7, PMS1, PARVG, LARS1, DPP7, KCTD18, NOL4L, CIC, RCVRN, ZNF790, GSPT1, GOLGA6L2, XPO4, SRI,
ZC3H4, TMEM88, NCBP2L, GRAP2, PLA2R1, SMCO1, SEC31A, SLC22A2, SUV39H1, PSMB6, DUSP3, EIF5B, VPS51, CNOT3, KIF23, RAB27A, PIP4K2C, ZNF846, XTBD1, SPIDR, B4GALT5, GPR6, RANBP6, SHC2, SLC35G5,
TMC6, FITM1, MED17, HMGCL, SUCLG1, ZFTA, SH3TC2, SPTSSB, DNAAF3, TRIM67, OAT, SLC4A7, MPI, TEX264, SQOR, STEAP2, ICA1, WIPF3, ENOPH1, OLFML2A, GPT, TMX1, NUDT9, CBFA2T3, CEP57L1,
BEX4, FDXR, PDE6D, PIF1, YIPF2, WNT9A, HIC2, MGAT4A, TRIB1, SCAP, MVB12A, STIMATE, EMP2, SLC46A1, TSLP, DENND6A, PPP2R1B, TFAP4, KLHDC2, FOXE3, DUSP14, ANAPC7, TXNDC12, XAGE2, MGST1,
CENPE, DNAJA4, GPX8, ELL3, PSMB1, TNFRSF6B, ST8SIA6, RBM28, TRMT1, RPA3, SEPTIN8, MYRFL, INTS6, SUGT1, CTNNAL1, FBXW7, MPDZ, OSBPL10, SHANK1, ZFP37, CITED1, PCDHAC2, CPD, ACP1, NTNG2,
VPS33A, ST8SIA1, GPHA2, SLC25A28, TMEM72, AOX1, TRIM37, SLC12A4, TIGD5, AGBL5, CERS6, PET100, ZFP14, ZBTB7C, GAPDHS, DPP4, MAPK6, SYNE2, TTC19, CALR, GJB2, HPCAL1, SLA, MMAB, GEN1,
ZPR1, RBM33, TACC1, KLHL9, CCM2L, BCL7A, SCFD1, SULT1A2, ZCWPW1, UBE4A, HAGH, ENO1, CATSPER4, C1R, LPCAT4, ADPRS, BTRC, CABIN1, TAFA2, TRMT11, DNASE2, TMEM63B, SLC45A1, ORMDL3, FYRD1,
ERBB3, ANP32A, LBX2, PSD3, ZSCAN12, DUS4L, CRPPA, ZNF180, SPARC, REC8, GAN, ARPC1B, C1orf159, GADL1, OASL, VEGFB, EPCAM, ATRAID, ETV4, TAP2, DKK3, TBC1D22B, TPBG, RSF1, ZNF385B,
GTF2H1, RBM3, ZNF334, ARF1, KBTBD7, PPFIA2, EGR2, CAPN11, SPTAN1, ENTPD6, SYS1-DBNDD2, MTX1, TANC1, SLC39A10, RTP3, ROMO1, CHRAC1, MFRP, PLTP, APOC1, C4orf51, SLBP, FBXL9P, ATP10A, BFSP1,
TSHZ1, KLHL26, ARMCX3, SLC30A7, SIT1, FAIM, FRZB, TNC, PLEKHA8, NEDD8, STH, MAGEF1, TAOK1, DCBLD1, SPATA33, NCBP3, TIMM22, IGF2, WDR87, CCL15, ATCAY, SDHC, LRWD1, ELOVL6, STEEP1,
PHF13, UBR3, PLEKHA7, VWCE, DAZL, ZKSCAN5, RPL17, KIF15, METTL3, MRPL57, TFB1M, IARS1, ZNF570, FAM220A, AGO4, ZNF576, SPTBN1, ZNF311, DTX1, C1GALT1C1, ADCK2, MSC, USP15, NUDT4B, YTHDC1,
HDAC10, NFKBIA, TNFRSF9, ECH1, ATP2A1, ATF1, GDF11, SLC25A43, PCOLCE, TMEM94, SERINC3, NAAA, RBM4, RBMS2, VCF2, EBF4, MEIS3, RGS7, TCEANC2, MRPL32, TPMT, EIF3K, MAP1S, FBXL5, CDNF,
FAM227A, PPM1A, FCHSD1, PAPOLG, MST1, LCMT2, ZNF691, ZNF205, KRT86, LLGL2, GALNTL5, AIFM2, WFS1, GGA1, ETFDH, SLC39A13, RIPOR3, TOMM70, NPPB, MMEL1, CCDC28B, RAB23, DUSP19, LYN, FOXO6,
ARHGAP30, HSBP1, INTS9, RPS10-NUDT3, CDCP2, NCAPG2, KLK8, HRH2, ZFPL1, TMEM25, KLHL30, KAT6B, DDX3X, SLC39A8, RBP5, CBS, GSAP, TRGV10, GRWD1, POM121C, MASP2, EML4, TULP1, MAGI1, DDHD1,
IPPK, AJUBA, IGKV1OR2-108, MYL6B, CHCHD3, ZNF112, GLB1, KIF1B, CARMIL1, GUK1, TCAIM, SLC30A3, SYTL1, UPK3A, NOXO1, TCF7L1, CANT1, TDRD9, WDR75, SPMIP8, EIF4EBP2, ANKRD31, RASIP1, VPS13A, PRX,
SNX18, NFRKB, FST, ALOXE3, IGLV1-47, ADRA1D, XPO5, OBSCN, MBD3L1, TYW1, CCDC187, ROGDI, ABHD8, KANSL1, SNAPC2, CMIP, DICER1, CCDC81, ADAT2, NCEH1, SACK1D, NARF, RPP25L, FIBIN, PRORP,
APOL4, ZNF365, ZNF345, SLC6A4, MEF2A, RAD21L1, PDE1C, SUFU, CSRNP1, CASP2, ASNS, PPP2CA, CHD2, MACC1, GPN2, PIK3R3, KRTAP10-6, WDR48, ETFRF1, TCEAL7, GLE1, FAM167A, TMC7, CR1L, PIK3CA,
ISOC1, PICK1, HAVCR2, SLC13A3, GRK4, GRHPR, GRB14, CYP2E1, GYG2, MYBL2, ZDHHC23, STXBP5L, KDM3B, NUS1, PLCL1, ZMYND12, TFB2M, INVS, PIP5K1A, C20orf173, RGL2, CENPM, IL23A, BANF2, OPA3,
TP53TG5, BBS1, GBA1, ALG12, PACSIN3, TRIM27, WDPCP, SFTA2, RNF169, ODR4, PLCD3, HDHD2, ZNF470, KCTD9, CROT, STAT2, PVALB, RFX7, RUFY1, KLK12, TMED4, SUSD2, NCMAP, FHIP2B, ZNF615,
NAGK, PSKH1, SEC11C, RASL11A, SIGLEC14, RAB9B, RGS9, DSCC1, YPEL2, LRATD2, LMNTD2, NAT16, CDX2, INO80, TSTD2, CBLB, NR2E3, ALDH1A3, CCT6B, RAB32, CATSPERQ, ZC3H15, ARMCX6, GGH, IQSEC1,
RAB9A, ACOX1, SEL1L2, GPR61, CD68, CRAMP1, LAIR1, GRINA, PIWIL4, TGIF1, PXMP2, GARNL3, CSF2, CDHR3, UNC119, ZBED4, ACVR2A, OSCAR, LMTK2, ZNF703, TLCD4, ZNF512, TRAPPC12, ACSL6, CCDC186,
RAB11B, TMEM234, TGFA, PLA2G15, PKN3, SFPQ, TAF4, MRPL51, TBC1D30, ACTR2, SPINT2, LANCL1, NPR2, COX7A2, CDC42, SNRPB, ETAA1, MED16, NBEAL2, SLC15A3, PIGH, TMEM229B, CLU, BLK, PPARA,
NEK7, EMX2, TMEM161B, ACBD4, LRRC20, CHST9, FZD7, ZBTB44, TMEM86A, ATRIP, BBS2, GPR137, ANKRD44, CHRD, SEC13, ACBD6, MTMR3, GPR3, GPR173, ST3GAL4, PRIM1, ARVCF, RIMKLA, SYN3, POLD4,
ZNF564, P2RX6, ANO9, WRNIP1, PDK4, ANXA2R, CDC45, CYP46A1, FBXL14, UST, CDC6, NR6A1, DDX39B, GLB1L3, AKAP12, WDR41, GPSM3, SSH3, SLC26A10P, ANKRD27, EIF2S3, ANTKMT, ZFAND2A, GSTZ1, SUOX,
HPD, BPTF, FIGNL1, APLP2, LAMC2, SNX24, ASPG, PBXIP1, ARL6IP6, TLL2, HOXB1, TSC22D4, TIMM29, TMEM101, TBC1D15, SERPINA10, LRRC32, ITM2B, NANS, CHML, NKX2-3, TMEM248, MAPK11, PAK4, ASAP3,
IWS1, FHL2, CES4A, MED21, GUCY1B1, VWC2, SERPINB1, SPTLC3, PAQR5, HELZ, CCL27, EFCC1, EMSY, CDK13, GPR176, ZNF10, SEC61B, SLC29A4, DNAJB2, MFSD11, FOXC1, IL12B, RILPL2, PMM1, DNAH6,
NEK6, TSSK3, HEATR5A, COL6A2, FOXN3, HMG20A, FLAD1, CLPTM1, HHATL, DXO, MEPCE, AKR1B10, PAN2, ZBTB8A, PTPRS, NRTN, SLC25A20, ARL15, GCNT3, BMAL2, NAPA, PRXL2B, RNF4, MBD1, AUP1,
NSUN4, APRT, CCDC25, UPF3B, ZNF232, BEAN1, LRRN2, GFPT1, FLNA, DENND1C, BACE1, TRABD2B, MX2, TRPC6, KANSL1L, TLE1, REG3A, PDCL3, SCAMP1, APOBEC3B, BBS10, SPHKAP, CLTA, ZP3, UPK3B,
MAL2, TXNL4B, DCP1B, PLGRKT, NEMF, TMEM67, HNRNPUL1, ZNF319, TCL1B, FGFR3, RASSF1, CAPN2, KIFC3, TTLL1, SNRPD2, HOXC11, IRS1, MSRB2, PDZD4, ABHD18, FYCO1, CEP15, INO80E, TNIK, SUCO,
PBX3, SIL1, PLK2, VSIG10L, HECW2, PARP12, FHOD1, TRIM16L, ZNF761, BRIX1, CASZ1, PRKAB1, MAPK15, MT-CO1, B3GALT5, GPI, KDM8, ABCF1, PGCKA1, SLC39A11, OOEP, FKBP3, LYPD5, ARMC5, CATSPERD,
MGRN1, FGF10, PLPP6, PPM1K, ARRDC4, AP1G2, NEIL3, TPSD1, DCSTAMP, ERCC6L2, COA8, APOC4, HAUS1, IDH3B, KBTBD3, YWHAZ, TUBB4A, ANKRD11, IQCH, SERPINA3, ADORA2B, MYBL1, CCNB1IP1, EMC9, VGLL4,
CPEB4, SLC36A4, VCAN, HOXC13, GHDC, SLC16A6, GJB7, LDB1, NOD2, DUSP13B, PAX1, CFAP298, DISP2, PAK5, CHRNB1, SYP, COBLL1, PAQR3, CPNE6, ADRA2B, NAALADL1, ARAP3, TBXA2R, NDUFA11, CENPF,
TTYH1, STAC2, SLTM, RPL19, TTC39A, MID1IP1, SPTSSA, EEF1A2, ZBTB46, AMN, EEF2, SLC27A6, LANCL3, MYL6, GPR62, DMXL2, DGKZ, HERC3, PPIL6, ABCB1, MVK, CSPG5, DHPS, MLLT1, INHBB,
SIRAL2, CEP120, C6orf47, ISX, ILDR2, GRM4, COLQ, ATP2B4, BORCS7-ASMT, MFN2, DDR1, CLPB, PALMD, SNX16, AFM, TOP1, CEBPA, COL4A6, GLDC, PIDD1, MICB, LAMTOR2, MYO9B, YIPF4, USP48,
TRGV1, FMO1, CIMAP1B, TGFBR3, STRA6, ZFAT, UQCRC1, FHIT, TMCO1, TBCA, SCG3, DMTF1, CD160, GCC2, FKSG49, SEC16A, SLC25A39, SGTB, DHH, CDKL1, S100B, B3GLCT, DNAJB13, PACS1, DCTN6,
RIMS4, FXYD7, PCSK1, SALL4, TRAF7, DTL, PRKCQ, CCDC61, PLEKHB1, RPL7L1, PKMYT1, IL11, NRN1, PGBD2, MBD2, PLEKHM1, AHDC1, EPB41L3, ANKLE2, DEDD2, CDKAL1, NKIRAS2, SMARCC1, HTRA4, KICS2,
WDR55, TNIP1, TARS1, KCTD12, ELF3, SHKBP1, ZNF805, FAM43B, TDRKH, RBAK, SPOCK2, RAP2B, BTD, VPS29, GRAMD1A, GPHRA, ZNF670, CFAP184, PKDCC, ZNF572, TNS1, GLRX, WNT4, SHISA9, ANKRD20A4P,
IKZF1, P3H1, PSCA, LRRC56, KIF5C, USP10, C2orf72, SLC6A6, KCNIP2, RASGEF1C, ARF4, SLC4A8, EXOSC7, STRIP1, NCR2, WNT7B, GLYR1, N4BP2L1, PNPLA7, CYS1, XYLT1, ZC2HC1C, CAMKV, MPP2, ST6GALNAC4,
SMARCD1, BRD3OS, XPA, MICU1, CHD1L, PRKCA, CTIF, DEFB136, PRSS22, ITGB5, IMPA2, YTHDF3, CLCF1, RASL10B, SERBP1, PRKG2, RPAP3, IQANK1, NTN4, HNRNPL, NSD1, FRRS1, PROX2, RNF217, KDM6A,
RPP38, DUSP7, GLI3, GYS1, SEC31B, SLCO1B7, PKIG, SLC2A6, PTGES3, THEM6, IFT122, RPL39, C10orf67, ACAT1, EXOSC3, ASB3, CCDC159, ARHGAP23, TNFRSF12A, SCAF8, TMEM39A, GSTA4, CGGBP1, NASP, RNF5,
KIAA0513, INO80B-WBP1, HIKESHI, AHCY, ITGB7, ACTMAP, SMC6, NR1H2, SLC1A3, SLC17A5, AKAP19, TDP2, GDI2, SPMIP4, RBM47, ZCRB1, IKBIP, PIGU, IL27, HNRNPC, ZBTB20, RAD23B, ACOT11, INO80C, PRSS35,
COL2A1, KRR1, KCNA4, BMS1, USF2, NME1, INSR, ZNF384, ACVR1, BICDL1, WDR53, TNNI2, GALNT9, NKD1, TNRC6C, CAPN6, PDE4A, RECQL4, CYC1, RHOV, IFT172, ZNF160, PHF21B, STXBP6, SEPTIN2,
EIF4G2, RBM38, ROBO1, ZNF674, C1orf174, FAM221B, CTSS, CIAO3, RNF183, RWDD3, ALDH3B1, MAP2, SH2B1, LYZL4, TEKT4, LEFTY1, TBC1D24, LYPLA1, SLCO4A1, TRMT9B, ALPK2, MRPS10, WTIP, ADISSP, TRIM62,
RHOBTB1, CRYBG2, ARK2C, ANKHD1, CREB3L3, RNASE9, PPP2R5B, LAMTOR4, TBC1D12, C9orf85, CENATAC, FGF17, RGS2, NDUFA9, ZNF556, ABHD6, MYBPC1, LIPG, TTC9C, SPMIP5, ZNF394, TMEM135, PTGR2, NOP58, LGALS3BP,
ZBTB33, LFNG, FAM217B, MYL5, MEAK7, SPIN1, EBPL, STK40, EIF4A2, HNMT, IFRD2, TUBB2B, ULK1, OCIAD1, KRT13, PPM1M, MUC5B, TTC31, SCAMP5, TEAD4, ORC2, TAF7, SDF2L1, ARMCX5, ADCY1,
BAG1, KATNA1, PDGFRB, RAVER2, IGSF9, EBI3, ADCY4, USP7, VWA1, SERTAD1, TTC12, GINM1, PRKCH, BGN, SPAG5, VTA1, FAS, SLC6A2, LHCGR, TWNK, LTB4R, EOLA1, PSMC6, PNRC2, UBE2H,
EXOC7, GTF2IRD1, CNFN, HIRA, APBB3, NMNAT3, HUS1, PXMP4, MACIR, TTC27, SSNA1, ZNF23, DDX47, PARD3B, FBXL4, MEGF10, CDC14B, ADAMTS6, ETV6, KRTAP3-1, GBP4, SERTAD2, RAB5C, PUM2, NSD2,
SERTAD3, JAGN1, VPS52, ZNF692, WDHD1, PRRT1B, RPRD1A, ATP5IF1, HS3ST3B1, CNKSR1, HSD17B3, USP20, ZFPM2, FAM149B1, NPC1, PSIP1, ZKSCAN3, RPS4X, NDEL1, DPF1, PCSK6, MRPL40, LMF2, OTUD1, TSHZ2,
INTS10, ANP32E, PTBP1, SENP7, TFE3, GPBP1, C10orf90, GET4, REN, PHF20L1, KIF21B, TC2N, CPSF2, LIN7B, LUZP2, RPL32, RHOB, DOT1L, CHST2, NPLOC4, BOD1, SMAD2, RSAD1, FBXL6, MTRF1L,
ITGA3, PEX3, ANKRD36B, LOC730098, GGT5, CACYBP, ADAD2, EAPP, KIN, ITGA4, REXO2, ALKBH5, WDR89, COA7, ZNF275, AKAP10, PDZD8, ATP5MC2, PTPN14, CEMP1, MAT2B, ZNF500, UBE2W, SAT2, UTRN,
EPHB3, CAMKK1, OMA1, RANBP2, SNRNP27, ACTR6, SCML1, CKS2, ZNF233, HNRNPD, CCDC121, KATNBL1, GSDME, ZBED6, GPD1, FMR1, TMTC4, SACK1B, PAFAH1B3, ZKSCAN1, SYNPR, C2CD2, GABRA2, CHD1, RBM8A,
CA5A, PLEKHG4B, MGAT1, ERMAP, ME1, MYO1C, INSYN2A, SMG1, CDPF1, KGD4, IFFO1, C11orf24, IQCE, TENT4A, L1TD1, FASTKD4, FAM181A, SRPRB, TUBGCP2, KLHDC8B, VRK3, KATNAL1, DOLK, INPP4B, MARCHF7,
LDHA, GATA1, JTB, MTARC1, SNAP91, RPL7, MMS22L, FAM204A, NFATC2IP, ZBED5, CD2BP2, SAMD10, COA1, FECH, ELP5, RAB2A, SFR1, MPP1, RASGEF1A, CALB1, MTERF2, PPM1B, LYPLA2, IGLV1-44, TMEM47,
CATSPERE, TIGD4, PSME3, PPP1R37, SKIC3, MB, ELOA, MRPS23, TBC1D5, VILL, GMIP, DCLK2, DEPDC4, CCNJL, MTIF2, SH3D19, PTCD2, KIF7, PNP, MAPK8IP1, PDHB, C3orf52, ACTR10, TRAPPC14, ARFRP1,
UTP15, SMAD6, SLC38A4, DCST2, TNKS2, FAM86B2, SOWAHA, ZNF66, SLC25A16, LMNA, BTF3, EXD3, DCLRE1C, ASCC2, PPP1R14B, COL1A2, DNAH17, PMFBP1, EVA1A, PPP2R5E, DNAAF10, RHCG, PRRX2, HSPA1L, ADAP2,
VAPB, SLC25A5, AMIGO1, RAB11FIP4, GATAD2A, PPP1R12A, IL5RA, ERFL, OPLAH, SLC35H1, TM4SF19, SCIN, RASSF5, IL12RB2, NAALAD2, MARK1, PPP4R3B, PHLDA2, VPS26B, CACNA1E, PLPP5, NOL6, PHB1, PAEP, AMHR2,
CEP72, SF3A3, PTPRA, NAP1L1, NOVA2, KIF18A, C2orf92, PPP1R15B, RNASEH2B, CDKL3, IGLV4-60, SEPTIN10, EEF1AKMT4, TRAJ31, PGPEP1L, CEP104, NME2, TRIP12, SLC35D1, C11orf91, CTRC, SRSF1, CDK5R2, NKX6-2, KNDC1,
TSPAN13, NEK11, SAMM50, SMYD2, CBX6, ABTB3, KMT2E, NEURL2, BPI, TOP2B, DAPP1, CA8, GRIP1, ELFN2, PAFAH2, NEDD1, ERG, MRPS9, BLOC1S1, REX1BD, PRICKLE3, CPSF7, BRD8, NFATC2, ZNF557,
MTCL1, SLC29A1, FIRRM, GNAO1, RAD21, E2F5, DCAF6, PPHLN1, FUNDC1, RBP2, CASTOR1, DHX37, SEMA3G, PFKFB2, ANKRD65, VAMP2, HPS4, MRPL18, STK17A, MOCS1, RBMXL1, FAM107B, RNF214, RTL10, OSGIN2,
TBX4, SLC44A1, SDHD, P2RX2, PTGS2, MAP3K6, HEATR6, EGLN1, CDKN2B, MCFD2, CLCC1, NDUFV3, NFX1, WDR90, MAD1L1, CCNL2, RUBCN, CLDN6, SPAG4, TMEM150B, RMND1, NUTF2, HEATR1, ANKRD10, KLHDC9,
SRSF10, SULT4A1, MYO1B, NUP58, GOLGA6L9, CABCOCO1, MAP3K12, SP2, HSPA12A, MPC2, TMEM200A, BIVM, EI24, TMCC1, BLOC1S2, GABRB2, FUT5, JUNB, TSSC4, HDAC5, KIF13B, G3BP2, ISLR2, ZNF324, ARPC5,
XKR5, PRPF3, CTNND1, GOLGA2, LRRC74B, KLHL42, PDLIM4, MNT, SPATA20, OTOR, ECE1, PAFAH1B1, DIRAS3, PDPR, MORF4L1, KRTAP5-7, GLO1, TMOD3, CNP, PREP, MAN1A2, RTF2, CATSPERZ, CRYM, CYP4X1,
PTPN2, SOX12, TENT5C, MYH7, ERFE, HBEGF, LRRC58, VMA12, KDM5C, GSN, APOD, SLC35F3, GIPC2, ZNF775, TRBJ1-1, SLCO4C1, ZNF134, ANKRD33, STXBP2, FAM177A1, TERF2IP, CDIP1, PTGDS, ZNF212, AKIRIN1,
SLC28A3, PARD6A, SYDE1, TBX6, TBC1D31, DTX4, FGFR1, LLPH, GRPEL2, SWT1, SPATC1L, NLRP12, SLC33A1, ABCC6, PAIP2B, FAM120A, DCTD, SLC44A4, POU4F3, BRSK2, IRAG2, RNF43, MKNK2, GGA2, SLC35F2,
ANKRD42, AQP3, SESN3, GLIPR1L2, MTHFD2L, GNL3L, UBQLN2, SDCBP, ATF5, ZNF764, MAP1LC3A, NRSN2, TMEM131L, MICAL1, PRDM2, THG1L, ZBED2, RPL6, ABI3, IER3IP1, SLC2A14, RPL21, ADAMTSL3, KLB, TAF9B,
TRAV22, WDR1, RNF185, LETM1, THBS3, HPS5, SEC24D, VSNL1, SAXO4, XBP1, ITGA8, ATF6B, CCDC30, FBLN5, FOXL2NB, LRRC4B, RMND5B, TMEM120A, ELAVL2, RAB12, ATOH1, RWDD4, ERMARD, PRR4, CORO7,
DIAPH1, SARNP, PLAU, RPL36AL, DGKG, PFAS, MVB12B, MECP2, LRRCC1, TASP1, GPR63, NAGPA, DLK2, ZNF215, ARID3A, NENF, BRIP1, TALDO1, UFD1, TMEM143, KCNK10, RPL4, SHBG, RRAS2, CAD,
MEA1, RPP14, RAN, NKD2, DNAJC6, PSMA1, FZD9, HMGN3, S100A11, SF3A2, ARF3, WNT5B, DDX50, DHX34, SNRNP35, POLD3, BGLAP, PCDH8, POLK, PRELID2, MATN1, FANCE, PLCB2, CNOT2, MBD3,
INSIG1, TMEM102, ITPR2, MTSS1, ANKRD39, UQCRH, PTPMT1, SLC38A8, PDHX, TTC36, ATE1, KDM2B, TLCD1, VPS54, RPS24, UBR7, TCTA, WFIKKN2, PSMG1, NOMO1, SLC67A1, HK2, CCDC47, OAZ2, FMO4,
EEF2K, C20orf204, YTHDF1, NOTCH4, LSM14B, HOXB5, ATAD2, CFAP46, ESPL1, CCDC71, GLP2R, TSLIG3C, PGBDF, CRIP3, RELL2, ZFAND2B, SLC7A1, PLA2G1B, OGT, FAM234A, GREB1L, GALNT12, DUSP28, BUD23, DNAJC8,
FASTK, YES1, COPS7B, BNIPL, FBXO31, ARMH3, BTNL9, PYCR2, C19orf84, APLF, METTL21A, ROBO3, PGBD3, FARSB, FBXO36, ABAT, MED22, SLC27A4, ENDOG, EXOSC5, MMP9, MEX3D, MCM4, HLA-C, ZMAT5,
CKS1B, SLC25A14, HSP90AB1, FZD6, DDB2, ZNF611, SYNE4, FOXA1, RALA, FBXO48, ELOB, UBE2A, GNAI2, PHF8, RIPK2, OXGR1, MFAP2, SERPINE1, DOLPP1, STK32A, FSD1, MRPS15, RNF14, AARS2, SLC37A2,
OPN3, DDX31, ZNF296, MGAT5B, IGKC, QRICH1, SH3BP2, FOXO3, ZBED8L, BLOC1S3, ATP8A2, YIPF5, CACNA1B, ZNF821, ARHGEF1, EBAG9, STYXL1, PROK1, UBE2D4, CISD2, FITM2, ARHGDIB, EYA1, FERRY3, SPMAP2,
FRAT1, RAB33B, PTPRJ, TMEM214, ZACN, NR1I3, KLF16, RAB18, MANBAL, IFT88, GSDMD, CTBP2, DNAJC21, CRADD, CTSW, PRUNE1, ZNF865, UBE2V2, ATPSCKMT, EBF3, TMEM170B, TKT, EMC7, C10orf105, SPRY2,
LOC441493, SIX4, FANCC, STX6, SLC52A2, H1-10, IST1, UGT3A1, CRBN, PSMD7, GPRC5B, SNUPN, BST2, GNB2, CDCA8, DMRTC2, HDAC6, STK32C, WDSUB1, TTLL12, IGLV5-52, THAP4, RETREG3, KLHL8, SOX14,
GSC, KIFBP, CISH, EIF2B2, HINFP, ACP2, APOH, PQBP1, RCCD1, MROH5, SLC6A1, PLXDC2, UBXN7, KISS1, AURKA, EXTL2, AFG2A, MISO1, PPM1E, NDUFV1, CYP2J2, GRK6, MPV17L2, SPATA4, CSDC2,
NETO2, SLITRK1, OXTR, EDIL3, TPCN2, SPATA13, ADAM22, TASOR2, PRMT5, REPS1, ITPR1, AKAP9, ATP2B2, FBXO28, TIPE2, OSBPL11, SAC3D1, DNAJC25-GNG10, MAP1LC3B, SLC30A6, SERPINF2, GCNT2, PYCR3, SLC35G1, RELT,
GADD45GIP1, GCK, KANK3, MYO1E, NCDN, UTF1, GNG4, THAP8, PIGC, CCDC157, B4GALNT1, SLC5A5, NOC3L, ARFGAP3, TFPI, TAOK2, TCIRG1, VHL, B9D2, KIF3C, PRRG2, DNAJB6, SMKR1, RDM1, ARID2,
SLC2A11, NIBAN2, ADRA2A, NEU4, TGM1, DIPK1B, NDUFB11, PHKA1, VIPR2, DHX38, KBTBD2, FUCA2, TUBGCP4, BMP8A, FAM218A, MAML3, COX8A, TK1, TESK1, TMEM217, CELSR3, PIKFYVE, MCOLN3, RREB1, GIPC1,
MPRIP, PRSS21, AMN1, HPDL, LEO1, SNED1, SBF1, MAPK4, AMZ2, CERS4, HABP4, CREG1, GSX1, THOP1, CAMTA1, ATG10, NLGN1, STIP1, BABAM2, MLLT6, HFM1, ANXA8L1, SCARF1, HCST, ATG14,
ARFIP2, FAM50B, UTP4, CKLF-CMTM1, ADGRE3, TNFAIP1, RGS20, C5orf34, PTPRZ1, NDUFAB1, PACSIN1, TMA16, DEK, CPNE8, CCDC28A, SLC38A5, FNDC3B, PNPLA2, CORO2B, LRPAP1, BTBD10, TMEM59L, VSTM2A, LRRC37B, CAPG,
ZSCAN18, PHLPP2, RALGPS2, SLC36A3, CLDN4, CENPP, TMPRSS9, COL7A1, PSMC5, MRGBP, SLC12A8, FCN3, ARID1A, FMN1, CFAP206, SLCO5A1, MORN5, FAM162B, IFITM5, SIN3A, ZNF250, HCRT, ART4, C14orf39, CRISPLD1,
TLK2, WDR59, ELK3, NDUFV2, LRRC3, WRAP53, HOXD3, KDM1A, POLR2C, RIPK4, UBTD1, TBC1D8, OSBPL7, SLC44A3, KIAA1586, GSTK1, SESN2, THAP10, TMEM165, CCDC107, SMARCC2, CEP20, ACAP3, RMDN2, TGDS,
UXS1, ZNF606, GGT1, NAGS, SCYL1, EEF1A1, DPYD, FMNL1, ELL2, PTAR1, BBOF1, TNFRSF10B, ZNF154, ALKBH1, ITGB2, NEUROD1, EEF1E1, KHSRP, PIP5K1C, WEE1, MT1A, PHF7, ZNF768, PSAPL1, IGF2BP1,
ZNF195, DTNA, HERC4, ERVK3-1, SNX2, CBFA2T2, MXRA8, KMT2D, REPS2, KIAA0753, OAZ3, N4BP2, GAREM1, PLEKHN1, MYL12A, STX7, OGA, RAF1, NDOR1, IFI16, KLHL25
